Organism: Danio rerio
Source: FishEnrichr library GO Molecular Function 2018
Set type: genes annotated to a Gene Ontology molecular function

Genes (13):
comtb, comta, mepcea, cmtr1, ftsj3, bcdin3d, tomt, henmt1, asmt2, si:ch1073-157b13, mrm2, asmt, cmtr2

Set: O-methyltransferase activity (GO:0008171)
